amenorrhea
Rattus norvegicus, Alliance of Genome Resources disease annotations

A female reproductive system disease that is characterized by the absence of menstruation.

Identifier: DOID:13938
Synonyms: absence of menstruation; amenia; postpartum amenorrhea; postpartum amenorrheas; primary amenorrhea
Parent terms: is a female reproductive system disease; is a Menstruation Disturbances
Child terms with annotated genes: Schinzel type phocomelia (1)
Evidence codes: IEA electronic annotation

Associated genes (1):
- Fshb (follicle stimulating hormone subunit beta): implicated via orthology, IEA based on FSHB (Hsa)

Further genes annotated to more specific terms (1):
Wnt7a
